# entamoeba

Organism: Homo sapiens
Source: Harmonizome dataset GeneRIF Biological Term Annotations
Set type: biological term
Association: gene-biological term associations from literature-supported statements describing functions of genes
Measurement: association by literature curation

Genes (15):
PTGER4, PTPN6, STAT3, MUC2, TLR4, CCL2, NFKB1, TLR2, TLR9, PTPN11, TNF, LEPR, HSPB1, CLDN4, CAPN1
